Organism: Homo sapiens
Source: Harmonizome dataset DisGeNET Gene-Disease Associations
Set type: disease
Association: gene-disease associations curated from genetic association studies
Measurement: genetic association by data aggregation from genome-wide association and other genetic association studies

Genes (91):
- ABCG1 (ATP binding cassette subfamily G member 1)
- ACACA (acetyl-CoA carboxylase alpha)
- ADRA2A (adrenoceptor alpha 2A)
- AGO1 (argonaute RISC component 1)
- AKT1 (AKT serine/threonine kinase 1)
- AKTIP (AKT interacting protein)
- ALB (albumin)
- APOE (apolipoprotein E)
- ARSI (arylsulfatase family member I)
- AVPR1B (arginine vasopressin receptor 1B)
- BDNF (brain derived neurotrophic factor)
- BMS1 (BMS1 ribosome biogenesis factor)
- BRD2 (bromodomain containing 2)
- CCHCR1 (coiled-coil alpha-helical rod protein 1)
- CCK (cholecystokinin)
- CCRL2 (C-C motif chemokine receptor like 2)
- CD38 (CD38 molecule)
- CFI (complement factor I)
- CLOCK (clock circadian regulator)
- COMT (catechol-O-methyltransferase)
- CREB1 (cAMP responsive element binding protein 1)
- CRH (corticotropin releasing hormone)
- CRHR1 (corticotropin releasing hormone receptor 1)
- CRP (C-reactive protein)
- CSF2 (colony stimulating factor 2)
- CYP1A2 (cytochrome P450 family 1 subfamily A member 2)
- CYP2B6 (cytochrome P450 family 2 subfamily B member 6)
- CYP2C19 (cytochrome P450 family 2 subfamily C member 19)
- CYP2D6 (cytochrome P450 family 2 subfamily D member 6 (gene/pseudogene))
- DBH (dopamine beta-hydroxylase)
- DBT (dihydrolipoamide branched chain transacylase E2)
- DCDC2 (doublecortin domain containing 2)
- DDC (dopa decarboxylase)
- DGCR8 (DGCR8 microprocessor complex subunit)
- EIF2AK1 (eukaryotic translation initiation factor 2 alpha kinase 1)
- FKBP5 (FKBP prolyl isomerase 5)
- GABRA6 (gamma-aminobutyric acid type A receptor subunit alpha6)
- GABRG2 (gamma-aminobutyric acid type A receptor subunit gamma2)
- GNB3 (G protein subunit beta 3)
- GRIA3 (glutamate ionotropic receptor AMPA type subunit 3)
- GRIK2 (glutamate ionotropic receptor kainate type subunit 2)
- GRIN2A (glutamate ionotropic receptor NMDA type subunit 2A)
- HTR1A (5-hydroxytryptamine receptor 1A)
- HTR1B (5-hydroxytryptamine receptor 1B)
- HTR2A (5-hydroxytryptamine receptor 2A)
- HTR3A (5-hydroxytryptamine receptor 3A)
- HTR3B (5-hydroxytryptamine receptor 3B)
- IDO1 (indoleamine 2,3-dioxygenase 1)
- IL1A (interleukin 1 alpha)
- IL1B (interleukin 1 beta)
- IMPA2 (inositol monophosphatase 2)
- INPP1 (inositol polyphosphate-1-phosphatase)
- KRT7 (keratin 7)
- LAMC2 (laminin subunit gamma 2)
- LEP (leptin)
- LINC02210-CRHR1 (LINC02210-CRHR1 readthrough)
- MAOA (monoamine oxidase A)
- NANOS1 (nanos C2HC-type zinc finger 1)
- NCAM1 (neural cell adhesion molecule 1)
- NOS1 (nitric oxide synthase 1)
- NPY (neuropeptide Y)
- NPY2R (neuropeptide Y receptor Y2)
- NRCAM (neuronal cell adhesion molecule)
- NTRK2 (neurotrophic receptor tyrosine kinase 2)
- OPRM1 (opioid receptor mu 1)
- OXTR (oxytocin receptor)
- PPIG (peptidylprolyl isomerase G)
- PRL (prolactin)
- RGS2 (regulator of G protein signaling 2)
- RPE65 (retinoid isomerohydrolase RPE65)
- SAT1 (spermidine/spermine N1-acetyltransferase 1)
- SCLY (selenocysteine lyase)
- SCN8A (sodium voltage-gated channel alpha subunit 8)
- SH3GL2 (SH3 domain containing GRB2 like 2, endophilin A1)
- SKA2 (spindle and kinetochore associated complex subunit 2)
- SLC1A2 (solute carrier family 1 member 2)
- SLC1A3 (solute carrier family 1 member 3)
- SLC38A1 (solute carrier family 38 member 1)
- SLC6A4 (solute carrier family 6 member 4)
- SYNE1 (spectrin repeat containing nuclear envelope protein 1)
- TACR1 (tachykinin receptor 1)
- TAL1 (TAL bHLH transcription factor 1, erythroid differentiation factor)
- TDO2 (tryptophan 2,3-dioxygenase)
- TGFB1 (transforming growth factor beta 1)
- TH (tyrosine hydroxylase)
- TNF (tumor necrosis factor)
- TPH1 (tryptophan hydroxylase 1)
- TPH2 (tryptophan hydroxylase 2)
- TRH (thyrotropin releasing hormone)
- WASF1 (WASP family member 1)
- WASF2 (WASP family member 2)

Gene list: Suicidal
Link: https://www.disgenet.org/browser/0/1/0/C0438696
